Structure: posterior neural tube
Species: Danio rerio
Database: Alliance of Genome Resources curated wild-type expression
Description: Posterior portion of the neural tube that gives rise to the hindbrain and spinal cord.
Identifier: ZFA:0007037
Parent terms: is a anatomical entity; is a portion of tissue; part of neural tube
Child terms with annotated genes: spinal cord neural tube (174); hindbrain neural tube (22)
Aspect: zebrafish anatomy

Genes expressed here (19):
- ckbb (creatine kinase, brain b): (Segmentation:10-13 somites, RNA in situ) PMID:11731259
- dachb (dachshund b): (Segmentation:14-19 somites, RNA in situ) PMID:11850192
- emilin2b (elastin microfibril interfacer 2b): (Segmentation:14-19 somites, RNA in situ) PMID:18095348
- foxj1a (forkhead box J1a): (Segmentation:14-19 somites, RNA in situ) PMID:18956329
- foxp1b (forkhead box P1b): (Segmentation:10-13 somites, RNA in situ) PMID:17876603; (Segmentation:14-19 somites, RNA in situ) PMID:17876603
- gli1 (GLI family zinc finger 1): (Segmentation:10-13 somites, RNA in situ) PMID:12620981
- msx3 (muscle segment homeobox 3): (Pharyngula:Prim-5, RNA in situ) PMID:22669824
- nin (ninein (GSK3B interacting protein)): (Segmentation:10-13 somites, RNA in situ) PMID:22933543
- notum1a (notum, palmitoleoyl-protein carboxylesterase a): (Pharyngula:Prim-5, RNA in situ) PMID:22669824
- pax6a (paired box 6a): (Segmentation:10-13 somites, RNA in situ) PMID:1352238
- pkd1b (polycystic kidney disease 1b): (Pharyngula:Prim-5, RNA in situ) PMID:20335443
- pnx (posterior neuron-specific homeobox): (Segmentation:10-13 somites, RNA in situ) PMID:12642490
- sox2 (SRY-box transcription factor 2): (Pharyngula:Prim-5, RNA in situ) PMID:19767420
- sox2ot (SOX2 overlapping transcript): (Pharyngula:Prim-5, RNA in situ) PMID:19767420
- tcf7l1a (transcription factor 7 like 1a): (Segmentation:10-13 somites, RNA in situ) PMID:19176587
- tcf7l1b (transcription factor 7 like 1b): (Segmentation:10-13 somites, RNA in situ) PMID:19176587
- tenm4 (teneurin transmembrane protein 4): (Segmentation:14-19 somites, RNA in situ) PMID:10495292
- wnt3 (wingless-type MMTV integration site family, member 3): (Segmentation:14-19 somites, RNA in situ) PMID:19452545
- wnt3a (wingless-type MMTV integration site family, member 3A): (Segmentation:14-19 somites, RNA in situ) PMID:15147762; (Segmentation:14-19 somites, RNA in situ) PMID:19452545

Further genes annotated to more specific terms (176):
ascl1a, uncx, hoxb9a, gfod1, celsr3, celsr2, unc119b, slc5a7a, spag6, maptb, scrt2, pax7a, btbd6a, daw1, dcc, nrxn2a, sox21a, dpysl2b, syn2a, nkx2.2a, syn2b, chrna7a, ebf2, ascl1b, dbx2,
cdkn1ca, dpysl4, vim, clstn1, hmx2, mdkb, tshz3b, dbx1a, etv4, sh3gl1b, pcdh19, plxna4, cacnb4b, her8a, neurog1, cacnb4a, chrna2a, cby1, cyp26a1, pou3f3b, pax2a, stmn2a, slc2a3a, nr2f2, chata,
pax2b, pax3a, etv5a, gli3, tubb5, her2, dpysl5a, lbx2, hoxb1b, olig2, mnx2b, gli2a, kif15, lbx1b, elavl3, ninl, tgif1, mnx2a, gabra2a, cdh7a, shha, spega, porcn, sall1a, rasl11b,
wls, ncam1b, cdon, chodl, celsr1b, pax7b, pcdh17, chst11, ift46, kif5bb, tsga10, cers6, nkx6-1, ptch2, rgs4, crabp2a, dnmt3aa, spry1, stmn2b, pkd2l1, plxna1b, cfap53, nr2f5, ccndx, sorbs3,
dnaaf9, syn1, unc119a2, septin6, ndrg4, lhx1a, efhc1, olig3, pcdh18b, isl1a, txnb, dtx1, nr2f1a, pparaa, kif5aa, ncam1a, meis3, pparab, slc18a3b, aurka, scrt1b, zic1, cdkl1, lhx4, zic2b,
atl1, draxina, irx3a, hoxd4a, hmx3a, shhb, ldb2b, hoxb5a, uts2d, her13, chl1a, zic2a, dpy19l1l, dre-mir-20a, nog2, dbx1b, ache, neurod1, slc1a2b, dnaaf19, gjd2b, dnmt3ab, odad1, tac1, pcna,
rnf152, nol4lb, lhx3, mnx1, foxo3a, spon1b, dpysl3, atp6v0cb, dla, prdm14, chrna3, fsta, sulf2a, sema4d, phox2a, pcdh10b, rab11bb, myh14, slc18a3a, fgfr1b, fgf8a, boc, foxa2, brd2a, sb:cb8,
nog1
